# ZFP42 (ZFP42 zinc finger protein)

Organism: Homo sapiens
Source: ChEA3 tissue library, all tissues
Content: genes co-expressed with the factor in samples of this tissue

Co-expressed genes (300):
L1TD1, USP44, TERF1, PHC1, VRTN, NANOG, TRIM71, DNMT3B, CRIPTO, ABHD12B, LIN28A, SEPHS1, POLR3G, SLC7A3, PRDM14, UGP2, C13orf42, NR6A1, CNMD, ZSCAN10, POU5F1, NANOGP8, CYP2S1, HHLA1, NPM1,
SLC16A1, RP11-240B13.2, SNRPN, MSH2, DPPA4, RBPMS2, AASS, CD24, APELA, SEMA6A, SINHCAF, AK4, VASH2, EPHA1, CRIPTO3, RPL39L, PSAT1, JADE1, CLDN6, JARID2, FZD7, IDH1, RP11-277E18.2, G3BP1, NLGN4X,
NASP, XRCC5, LDHB, HMGB3, PRDX1, TRIML2, ANKRD18CP, PODXL, ZNF121, LRRK1, TENT5B, SALL2, SALL4, LARGE2, DNMT3A, PAICS, LIN28B, SKIL, HELLS, VSIG10, GLB1L3, ARID3B, BCAT1, GULP1, GPR176,
LRRN1, LSM12, PSIP1, NLN, HSP90AB1, GPC4, TCF7L1, EIF4E, SSB, IGF2BP3, CLN8, RRAS2, MTA3, ZNF732, HSPD1, NUDT15, LARP7, PPAT, PDHB, KNOP1, FOXH1, CDC123, CECR2, TET1, SUMO1,
IGF2BP1, FOXD3, B3GNT7, DNMT3L, BEND3, GLDC, TIMCC, GINS1, ERVMER34-1, RCC2, PSMB5, PHC1P1, RAN, MIS18A, ZNF281, PSMA3, CCNC, ADAMTS19, HLA-DPB2, ESRP1, ZNF649, LOC102724560, PSMD11, TSR1, SKA3,
SLC39A10, ZIC5, TGIF1, ZNF826P, ANOS1, FRAS1, DPPA2, ACAT2, CXADR, PAWR, NODAL, AP1M2, AKIRIN1, DCAF13, ABRACL, ZIC2, MAD2L2, SET, RASL11B, PRDX3, GJC1, ZNF93, NAE1, CHEK2, LRAT,
WWC2, MRS2, PSMA2, GABRB3, ZNF587B, ADSL, NLRP2, SLIRP, DCP2, WDR43, F11R, MGST1, NKX1-2, ENAH, CDC25A, KPNA2, DNAJA2, CDC6, CTSV, PSMB6, PARPBP, H2AZ1, SLC2A3, TMEM97, TMEM167A,
MDN1, PLA2G3, MAK16, NAA15, ZNF589, GDF3, VRK1, EEF1E1, TEAD2, PAK1IP1, GINS4, FOXI3, DEPDC1B, MAD2L1, ILF2, GMNN, CEBPZ, UNG, SNRPA1, SSBP1, EPHX3, KLHDC7A, CSE1L, USP28, HNRNPA2B1,
ZNF850, QSER1, HNRNPA1, FGF4, MCM3, POU5F1B, NIP7, HTR7, ZIC3, SRSF7, BAG4, TARS1, WDHD1, ADH5, SNRPF, SMPDL3B, SNRPD1, SMARCC1, MRPL42, TEX10, HNRNPC, PRICKLE1, ZNF814, CHEK1, PIMREG,
MYH10, SFRP1, CCNB1, TDRP, UBE2G1, PRPF40A, ORC1, HMGB1, ATIC, TGIF2, LYPLA1, RP11-255H23.2, NUP54, HAUS1, DHX33, TMX1, ZNF90, FLVCR1, APEX1, ZWILCH, GFPT2, RFC3, RPP30, AIF1L, SUPT16H,
C18orf54, PIF1, DCPH1, C6orf132, LARS1, TRIM59, WDR12, BUB1B, FGFR1, RTRAF, MRPL50, GGCT, BCCIP, KLRG2, ARHGAP8, ZNF286A, ANP32E, CH507-9B2.2, FKBP3, TMEM41B, TRIAP1, QTRT2, SRSF3, THRAP3, PSMA4,
SLC7A8, PHGDH, G3BP2, C11orf58, PARP1, HNRNPF, ELOVL6, CCNG1, EXOSC8, DNAJC15, KCTD14, ZNF525, TRIM24, SRSF10, YTHDF2, PCYT1B, PFAS, CDCA7L, DFFA, BEND4, ERCC6L, PSAT1P1, CKS1B, TFAM, RP11-701H24.9
